very long-chain fatty-acyl-CoA metabolic process (GO:0036111)
Homo sapiens, miEAA, GO Annotations indirect mature

microRNAs (3):
hsa-miR-142-3p, hsa-miR-324-5p, hsa-miR-484
